mitotic DNA damage checkpoint signaling
Homo sapiens, Gene Ontology annotations

A signal transduction process involved in mitotic DNA damage checkpoint.

Identifier: GO:0044773
Synonyms: intracellular signaling cascade involved in mitotic DNA damage checkpoint; mitotic DNA damage checkpoint; signal transduction involved in mitotic DNA damage checkpoint
Parent terms: is a DNA damage checkpoint signaling; is a mitotic DNA integrity checkpoint signaling
Child terms with annotated genes: mitotic G2 DNA damage checkpoint signaling (33); mitotic G1 DNA damage checkpoint signaling (14); mitotic intra-S DNA damage checkpoint signaling (18)
Aspect: biological process
Evidence codes: IBA biological aspect of ancestor; IEA electronic annotation; ISS sequence or structural similarity

Genes annotated directly (2):
- CHEK2 (checkpoint kinase 2): involved in, IBA
- TSNAX (translin associated factor X): involved in, ISS; IEA

Further genes annotated to more specific terms (62):
- ABRAXAS1 (abraxas 1, BRCA1 A complex subunit)
- ATF2 (activating transcription factor 2)
- ATM (ATM serine/threonine kinase)
- BABAM1 (BRISC and BRCA1 A complex member 1)
- BABAM2 (BRISC and BRCA1 A complex member 2)
- BLM (BLM RecQ like helicase)
- BRCA1 (BRCA1 DNA repair associated)
- BRCC3 (BRCA1/BRCA2-containing complex subunit 3)
- BRSK1 (BR serine/threonine kinase 1)
- CCND1 (cyclin D1)
- CDC14B (cell division cycle 14B)
- CDC7 (cell division cycle 7)
- CDK1 (cyclin dependent kinase 1)
- CDK2 (cyclin dependent kinase 2)
- CDK5RAP3 (CDK5 regulatory subunit associated protein 3)
- CDKN1A (cyclin dependent kinase inhibitor 1A)
- CHEK1 (checkpoint kinase 1)
- CLSPN (claspin)
- DBF4 (DBF4-CDC7 kinase regulatory subunit)
- DGKZ (diacylglycerol kinase zeta)
- DONSON (DNA replication fork stabilization factor DONSON)
- DTL (denticleless E3 ubiquitin protein ligase adapter)
- EME1 (essential meiotic structure-specific endonuclease 1)
- EME2 (essential meiotic structure-specific endonuclease subunit 2)
- FANCD2 (FA complementation group D2)
- FBXO31 (F-box protein 31)
- FOXN3 (forkhead box N3)
- FZR1 (fizzy and cell division cycle 20 related 1)
- HUS1 (HUS1 checkpoint clamp component)
- HUS1B (HUS1 checkpoint clamp component B)
- IER3 (immediate early response 3)
- MBTPS1 (membrane bound transcription factor peptidase, site 1)
- MDC1 (mediator of DNA damage checkpoint 1)
- MRE11 (MRE11 double strand break repair nuclease)
- MRNIP (MRN complex interacting protein)
- MUC1 (mucin 1, cell surface associated)
- MUS81 (MUS81 structure-specific endonuclease subunit)
- NBN (nibrin)
- NEK11 (NIMA related kinase 11)
- NOP53 (NOP53 ribosome biogenesis factor)
- PLK1 (polo like kinase 1)
- PRKDC (protein kinase, DNA-activated, catalytic subunit)
- RAD17 (RAD17 checkpoint clamp loader component)
- RAD9A (RAD9 checkpoint clamp component A)
- RAD9B (RAD9 checkpoint clamp component B)
- RFWD3 (ring finger and WD repeat domain 3)
- RINT1 (RAD50 interactor 1)
- RPA2 (replication protein A2)
- RPS27L (ribosomal protein S27 like)
- SDE2 (spliceosome associated SDE2)
- TAOK1 (TAO kinase 1)
- TAOK2 (TAO kinase 2)
- TAOK3 (TAO kinase 3)
- TICRR (TOPBP1 interacting checkpoint and replication regulator)
- TIMELESS (timeless circadian regulator)
- TIPIN (TIMELESS interacting protein)
- TOPBP1 (DNA topoisomerase II binding protein 1)
- TP53 (tumor protein p53)
- TRIAP1 (TP53 regulated inhibitor of apoptosis 1)
- TRIM39 (tripartite motif containing 39)
- UIMC1 (ubiquitin interaction motif containing 1)
- WAC (WW domain containing adaptor with coiled-coil)
